sterol homeostasis
Drosophila melanogaster, Gene Ontology annotations

Any process involved in the maintenance of an internal steady state of sterol within an organism or cell.

Identifier: GO:0055092
Parent terms: is a lipid homeostasis
Child terms with annotated genes: cholesterol homeostasis (16)
Aspect: biological process
Evidence codes: IMP mutant phenotype

Genes annotated directly (1):
- Npc2a (Niemann-Pick type C-2a): involved in, IMP PMID:17804599

Further genes annotated to more specific terms (16):
Npc1a, Lamtor1, Npc1b, gig, Tsc1, SNF4Agamma, sit, CG11069, CG8112, Rheb, Hr96, InR, Akt, EcR, mag, GstE14
